Organism: Homo sapiens
Source: DSigDB
Evidence: PubChem bioassay activity

Targets (35):
- ABL1 (ABL proto-oncogene 1, non-receptor tyrosine kinase)
- BAZ2B (bromodomain adjacent to zinc finger domain 2B): Potency 8.9125 uM
- BLM (BLM RecQ like helicase): Potency 8.9125 uM
- CASP6 (caspase 6)
- COPS5 (COP9 signalosome subunit 5)
- CTDSP1 (CTD small phosphatase 1)
- EIF4H (eukaryotic translation initiation factor 4H)
- FEN1 (flap structure-specific endonuclease 1): Potency 50.1187 uM; Potency 75.6863 uM
- GLP1R (glucagon like peptide 1 receptor): Potency 8.9125 uM
- GLS (glutaminase): Potency 11.2202 uM
- GSTO1 (glutathione S-transferase omega 1)
- IDH1 (isocitrate dehydrogenase (NADP(+)) 1): Potency 23.1093 uM
- MBD2 (methyl-CpG binding domain protein 2)
- MCL1 (MCL1 apoptosis regulator, BCL2 family member): IC50 5.478 uM
- MDM2 (MDM2 proto-oncogene)
- MDM4 (MDM4 regulator of p53)
- NCOA1 (nuclear receptor coactivator 1)
- NCOA3 (nuclear receptor coactivator 3)
- NR5A1 (nuclear receptor subfamily 5 group A member 1)
- NR5A2 (nuclear receptor subfamily 5 group A member 2)
- PABPC1 (poly(A) binding protein cytoplasmic 1)
- PLA2G7 (phospholipase A2 group VII)
- POLB (DNA polymerase beta): Potency 3.1623 uM
- POLH (DNA polymerase eta): Potency 3.5481 uM; Potency 11.9955 uM
- POLI (DNA polymerase iota): Potency 12.5893 uM; Potency 13.3714 uM
- POLK (DNA polymerase kappa): Potency 11.2202 uM
- PSIP1 (PC4 and SRSF1 interacting protein 1): IC50 2.587 uM; IC50 4.574 uM
- RIN1 (Ras and Rab interactor 1)
- SAE1 (SUMO1 activating enzyme subunit 1): IC50 7.42 uM; IC50 17.68 uM
- SUMO1 (small ubiquitin like modifier 1): IC50_Mean 8.12 uM
- TDP1 (tyrosyl-DNA phosphodiesterase 1): Potency 1.0323 uM; Potency 1.1582 uM
- UBA2 (ubiquitin like modifier activating enzyme 2): IC50 7.42 uM; IC50 17.68 uM
- UBE2I (ubiquitin conjugating enzyme E2 I): IC50 7.42 uM; IC50 17.68 uM
- UHRF1 (ubiquitin like with PHD and ring finger domains 1)
- WRN (WRN RecQ like helicase): Potency 19.9526 uM

Compound: Asterric acid
